Kinase: RPS6KL1 (ribosomal protein S6 kinase like 1)
Species: Homo sapiens
Database: KEA3, PhosphoNetworks.rawKSI library
Content: substrates found on protein microarrays (PhosphoNetworks)

Substrates (44):
ABI2 ACTL6B AGER ARHGAP20 ASAP3 BMX CAMKK1 CDK2AP1 CHEK2 FGR FOXN3 GPBP1L1 GRK5 HIRIP3 HK1 LDOC1 MAGEA6 MAGEA9 MBNL3 MDFI MYRF NDUFB4 NOC2L NOL7 PBX2
PDS5A PLAGL2 PLCD4 PLK1 PPP2R1B PRDM1 PRIM2 RBM17 RET RNF122 SFMBT1 SMAD4 SUFU TERF2IP UBXN1 UNG WDR45B XRCC4 ZHX1
